Organism: Aspergillus nidulans FGSC A4
Source: Gene Ontology annotations
Aspect: cellular component
Evidence codes: IEA electronic annotation

Genes annotated directly (1):
- cwh41 (mannosyl-oligosaccharide glucosidase): is active in, IEA

GO term: lumenal side of endoplasmic reticulum membrane
The leaflet of the endoplasmic reticulum membrane that faces the lumen, including any protein embedded in, attached to, or peripherally associated with it.
Identifier: GO:0098553
Parent terms: is a lumenal side of membrane; part of endoplasmic reticulum membrane
